MAP2K7
Homo sapiens, Harmonizome dataset PhosphoSitePlus Substrates of Kinases

mitogen-activated protein kinase kinase 7. The protein encoded by this gene is a dual specificity protein kinase that belongs to the MAP kinase kinase family. This kinase specifically activates MAPK8/JNK1 and MAPK9/JNK2, and this kinase itself is phosphorylated and activated by MAP kinase kinase kinases including MAP3K1/MEKK1, MAP3K2/MEKK2,MAP3K3/MEKK5, and MAP4K2/GCK. This kinase is involved in the signal transduction mediating the cell responses to proinflammatory cytokines, and environmental stresses. Alternative splicing results in multiple transcript variants. [provided by RefSeq, Jul 2014] (NCBI Entrez Gene Database, 5609)

Link: http://www.ncbi.nlm.nih.gov/gene/5609
Set type: kinase
Association: substrate-kinase associations from low-throughput or high-throughput phosphoproteomics data
Measurement: association by data aggregation

Genes (4):
- FADD (Fas associated via death domain)
- MAPK10 (mitogen-activated protein kinase 10)
- MAPK8 (mitogen-activated protein kinase 8)
- MAPK9 (mitogen-activated protein kinase 9)
